Relations of Homo sapiens FGF21 in MSigDB transcription factor motif sets, through Pathway Commons

FGF21 has its expression controlled by DDIT3; HLF; NF1; REPIN1; SP1; TBP.